Organism: Homo sapiens
Source: Probes & Drugs

Targets (7):
- CDK4 (cyclin dependent kinase 4): inhibitor
- CDK6 (cyclin dependent kinase 6): inhibitor
- HTR2B (5-hydroxytryptamine receptor 2B): cellular pActivity 5.35
- PDE4A (phosphodiesterase 4A): inhibitor
- PDE4B (phosphodiesterase 4B): inhibitor; biochemical pActivity 7.13; drug target
- PDE4C (phosphodiesterase 4C): inhibitor; biochemical pActivity 7.13; drug target
- PDE4D (phosphodiesterase 4D): inhibitor; biochemical pActivity 7.13; drug target

Compound: APREMILAST
